# regulation of secretion by cell (GO:1903530)

Organism: Caenorhabditis elegans
Source: WormEnrichr library GO Biological Process 2018
Set type: genes annotated to a Gene Ontology biological process

Genes (17):
- cpx-1 (Putative complexin-1)
- lgl-1 (Lethal giant larvae homologue 2 domain-containing protein)
- mctp-1 (C2 domain-containing protein)
- rab-10 (Ras-related protein Rab-10)
- rab-3 (Ras-related protein Rab-3)
- rab-8 (Ras-related protein Rab-8A)
- ric-19 (Resistance to inhibitors of cholinesterase protein 19)
- rom-3 (Peptidase S54 rhomboid domain-containing protein)
- rom-4 (Peptidase S54 rhomboid domain-containing protein;Rhomboid-like protein)
- sep-1 (Separin homolog sep-1)
- slo-1 (BK channel;Calcium-activated potassium channel slo-1)
- sng-1 (Synaptogyrin homolog 1)
- snt-1 (C2 domain-containing protein;Synaptotagmin-1)
- syx-4 (Putative syntaxin-4)
- tom-1 (Lethal giant larvae homologue 2 domain-containing protein;V-SNARE coiled-coil homology domain-containing protein)
- unc-17 (Vesicular acetylcholine transporter unc-17)
- vps-34 (Phosphatidylinositol 3-kinase catalytic subunit type 3)
